Lemmus trimucronatus: curated Gene Ontology annotations
Source: UniProt-GOA
Evidence codes: ISS sequence or structural similarity

mitochondrial inner membrane (cellular component, GO:0005743)
- MT-CYB (Cytochrome b): located in, ISS
